Organism: Mus musculus
Source: Gene Ontology annotations
Aspect: biological process
Evidence codes: IBA biological aspect of ancestor

Genes annotated directly (2):
- Tomm20l (translocase of outer mitochondrial membrane 20-like): involved in, IBA
- Tomm20 (translocase of outer mitochondrial membrane 20): involved in, IBA

GO term: tRNA import into mitochondrion
The process in which a tRNA is transported from the cytosol into the mitochondrial matrix.
Identifier: GO:0016031
Synonyms: cytoplasmic tRNA import into mitochondria; cytoplasmic tRNA transport into mitochondrion; cytoplasmic tRNA, mitochondrial import
Parent terms: is a RNA import into mitochondrion; is a tRNA transport
